Gene list: ZFPM2-AS1
Species: Homo sapiens
Database: Enrichr library lncHUB lncRNA Co-Expression
Set type: genes whose expression correlates most with the named gene across public RNA-seq samples
Resource: https://amp.pharm.mssm.edu/lnchub/

Genes (100):
UGT1A4 UGT1A3 SLC25A32 WDR91 UGT1A6 TRIM16L FNDC3B RIT1 EVA1A ENO1 EMC1 IKBIP HPS3 UGT1A5 RNF149 SNAPC1 PEDS1 IAH1 CLVS1 LY96 NPLOC4 P4HA1 EXT1 SNAI2 CNKSR3
CTSC MAGEA2B DCAF13 CFAP20DC CYREN PKM CSAG2 VKORC1 CSAG3 IKBKG P3H1 OSMR AKR1C3 OR8B8 FTL RNF217 GALNS SQSTM1 FUCA2 CPNE8 UGT1A7 LTBR L3HYPDH TTC4 MIMS1
UGT1A10 MSANTD3 PPFIBP1 RAI14 TNFRSF12A MAGEA2 PIR OCIAD2 NSMCE2 MTERF3 SLC38A6 UGT1A8 UGT1A1 SLC60A2 LAMB1 ABCB6 OSGIN1 GBE1 ELOC CIBAR1 HTATIP2 POGLUT2 MAGEA3 NIT2 CSAG1
AKR1C1 DNAJB11 SPNS1 MRNIP TFPI SLC16A3 ENY2 IGF2BP3 MALSU1 AKR1B10 PLOD1 UGT1A9 MAGEA12 EDARADD FAM91A1 RBMS1 CD109 LRP12 OR8B4 PSMD14 TMEM140 MAGEA6 MSRB1 NKIRAS2 SLC38A2
